GO term: hippocampal neuron apoptotic process
Species: Mus musculus
Database: Gene Ontology annotations
Description: Any apoptotic process that occurs in a hippocampal neuron.
Identifier: GO:0110088
Parent terms: is a neuron apoptotic process
Aspect: biological process
Evidence codes: IEA electronic annotation; ISO sequence orthology

Genes annotated directly (3):
- App (amyloid beta precursor protein): involved in, ISO
- Elk1 (ETS transcription factor ELK1): involved in, ISO; IEA
- Parp2 (poly (ADP-ribose) polymerase family, member 2): involved in, ISO
